Organism: Homo sapiens
Source: Alliance of Genome Resources disease annotations
Evidence codes: IAGP association of genotype and phenotype

Associated genes (1):
- SLFN14 (schlafen family member 14): implicated, IAGP

Disease: platelet-type bleeding disorder 20
A blood platelet disease characterized by autosomal dominant inheritance of increased bleeding tendency, thrombocytopenia, decreased platelet dense granules and ATP secretion, and impaired megakaryocyte maturation that has material basis in heterozygous mutation in the SLFN14 gene on chromosome 17q12.
Identifier: DOID:0111055
Synonyms: autosomal dominant thrombocytopenia with platelet secretion defect; BDPLT20; SLFN14-related condition
Parent terms: is a autosomal dominant disease; is a blood platelet disease; is a Inherited Blood Coagulation Disease; is a Hemorrhage
